# Positive Regulation of Glutamate Receptor Signaling Pathway (GO:1900451)

Organism: Homo sapiens
Source: Enrichr library GO Biological Process 2026
Set type: genes annotated to a Gene Ontology biological process
Resource: http://www.geneontology.org/

Genes (10):
ADRB2, CCL2, CCR2, EPHB2, FOLH1, IFNG, NECAB2, NLGN3, PRNP, SHANK3
